Organism: Homo sapiens
Source: Rat Genome Database disease ontology annotations
Evidence codes: EXP inferred from experiment; IAGP association of genotype and phenotype

Genes annotated directly (4):
- LOC111811965: IAGP from ClinVar
- MAP2K2 (mitogen-activated protein kinase kinase 2): IAGP from ClinVar PMID:28492532
- NF1 (neurofibromin 1): EXP from CTD; IAGP from ClinVar; IAGP from OMIM; 24 more
- PTPN11 (protein tyrosine phosphatase non-receptor type 11): IAGP from ClinVar PMID:22465605

Disease: neurofibromatosis-Noonan syndrome
A RASopathy characterized by neurofibromatosis and manifestations of Noonan syndrome including short stature, ptosis, midface hypoplasia, webbed neck, learning disabilities, and muscle weakness that has material basis in heterozygous mutation in NF1 on chromosome 17q11.2.
Identifier: DOID:0111683
Synonyms: neurofibromatosis type 1-Noonan syndrome; neurofibromatosis with Noonan phenotype; NFNS
Parent terms: is a autosomal dominant disease; is a RASopathy; is a Noonan syndrome; is a neurofibromatosis
